Elevated urine fructose level
Homo sapiens, Human Phenotype Ontology gene annotations

Amount of fructose in the urine above the upper limit of normal.

Identifier: HP:6000804
Parent terms: is a Abnormal urine carbohydrate level

Genes with this phenotype in their diseases (1):
- KHK (ketohexokinase): essential fructosuria (OMIM:229800, 3/3)
